Organism: Homo sapiens
Source: Harmonizome dataset DisGeNET Gene-Disease Associations
Set type: disease
Association: gene-disease associations curated from genetic association studies
Measurement: genetic association by data aggregation from genome-wide association and other genetic association studies

Genes (21):
ATR, CEP63, CPAP, DNAAF4, DVL1, DVL3, FZD2, GH1, IGF1, KRAS, LZTR1, NTRK1, PRICKLE1, PTCH1, PTPN11, RAF1, RIT1, ROR2, SOS1, SYK, WNT5A

Set: Robinow Syndrome
A syndrome characterized by mild to moderate short stature due to growth delays after birth, distinctive craniofacial abnormalities, skeletal malformations and genital abnormalities. (Human Disease Ontology, DOID_0060254)
Link: https://www.disgenet.org/browser/0/1/0/C0265205
